Gene list: Non-Hodgkin lymphoma childhood
Species: Homo sapiens
Database: Enrichr library Rare Diseases GeneRIF ARCHS4 Predictions
Set type: genes associated with a disease
Resource: https://www.ncbi.nlm.nih.gov/gene/about-generif

Genes (200):
ABCC1, ACTR2, ADAM8, ADAR, ADCY7, ADGRE2, ADORA2A, AKNA, AMPD3, AOAH, AP5B1, APBB1IP, ARAP1, ARHGAP25, ARHGAP27, ARHGAP30, ARHGAP4, ARHGAP45, ARHGEF1, ARHGEF2, ATP2A3, BCL3, CARD11, CCDC88B, CCR5,
CD274, CD4, CD40, CD48, CD53, CH507-9B2.1, CHST11, CSK, CYTH1, CYTH4, DENND4B, DHX58, DNM2, DOCK2, DOCK8, DOK3, DOT1L, DUSP5, EHBP1L1, EHD1, ELF4, ELL, EMILIN2, EML3, ETS1,
FBRS, FERMT3, FMNL1, FMNL3, FNBP1, GAK, GBP2, GMIP, GNAI2, GPR132, GPR84, GPSM3, GRAMD1A, GRK2, GRK6, HCK, HCLS1, HELZ2, HLA-A, HLA-B, ICAM1, IFI16, IKZF1, IL10RA, IL17RA,
INPP5D, IRF1, IRF5, ITGAX, KDM2A, KDM6B, KLF13, LAPTM5, LCP1, LCP2, LGALS9, LILRB1, LILRB2, LILRB4, LITAF, LYN, MAN2B1, MAPKAPK2, MCL1, MGAT1, MOB3A, MSC, MSN, MX2, MYH9,
MYO1G, MYO9B, N4BP1, NBEAL2, NCF2, NCKAP1L, NFKB1, NFKB2, NFKBIE, NINJ1, NLRC5, NOD2, NRROS, OAS2, OGFR, OSCAR, PARP14, PARVG, PFKFB3, PIK3AP1, PIK3CD, PIK3CG, PIK3R5, PILRA, PIM3,
PLAUR, PLCB2, PLEKHO1, PLEKHO2, PML, PPP1R18, PPP6R1, PRKCD, PSD4, PTK2B, PTPN1, PTPN6, RAB35, RAPGEF1, RASSF5, RELB, RELT, RFTN1, RHOG, RIN3, RNF19B, RNF213, RPS6KA1, RUNX3, SBNO2,
SEPTIN9, SH2B3, SH3BP1, SIGLEC9, SIPA1, SLAMF7, SLC12A6, SLC15A3, SMAP2, SMCR8, SOD2, SPI1, SQOR, STAT5A, STAT6, STK10, STK4, STK40, STX11, SUN2, SYK, TAP1, TCIRG1, TEP1, TFEB,
TGFB1, THEMIS2, TICAM1, TLN1, TLR2, TMC6, TNFAIP2, TNFAIP8, TNFRSF14, TNFRSF1B, TNIP1, TRAF1, TRAPPC10, TRIM25, TYK2, UNC13D, UNC93B1, USP12, VASP, VAV1, WAS, WDR81, WIPF1, ZC3H12A, ZNFX1
